GO term: histone H3K4me3 reader activity
Species: Saccharomyces cerevisiae S288C
Database: Gene Ontology annotations
Description: A histone reader that recognizes a histone H3 trimethylated at lysine 4.
Identifier: GO:0140002
Parent terms: is a histone H3 reader activity
Aspect: molecular function
Evidence codes: IBA biological aspect of ancestor; IDA direct assay; IMP mutant phenotype

Genes annotated directly (10):
- SET3 (histone-binding protein SET3): enables, IDA PMID:17142463; IMP PMID:23798402
- PHO23 (Pho23p): enables, IDA PMID:16728974; IDA PMID:17142463; IBA
- SPP1 (Spp1p): enables, IDA PMID:17142463
- YNG2 (histone acetyltransferase YNG2): enables, IDA PMID:16728974; IDA PMID:17142463; IBA
- CHD1 (chromatin-remodeling ATPase CHD1): enables, IDA PMID:15647753
- YNG1 (Yng1p): enables, IDA PMID:16728974; IDA PMID:16923967; IDA PMID:17157260; IMP PMID:17157260; 1 more
- JHD1: enables, IDA PMID:17142463
- SGF29 (Sgf29p): enables, IDA PMID:21685874
- CTI6 (Cti6p): enables, IDA PMID:17142463
- BYE1 (Bye1p): enables, IDA PMID:17142463
